Organism: Homo sapiens
Source: GTRD 20.06 (part 1 of 5)
Method: at least one ChIP-seq meta-cluster of the factor in the promoter, -1000 to +100 bp from the transcription start site

Bound genes (12403):
DRC8, RABAC1, ENSG00000269038, CYRIB, TIMM44, NKX6-1, FMNL1, FARS2, ZCWPW2, CAPNS1, RNF44, AC015871.4, AL592494.2, ZNF100, ENSG00000186184, EPDR1, ZDHHC4, CMBL, ENSG00000233974, EXOSC7, SRXN1, CDK16, AP001107.3, AGAP1, HECW2,
HOXC-AS2, KRABD4, TRIP11, OTUB1, PDXDC2P, ENSG00000250061, NRCAM, SPOP, CAP2, ENSG00000232065, GALK1, AZIN1, AP4M1, ZNF436-AS1, SLC33A1, NAGLU, PNOC, SERTM1, KLHL25, SMG7-AS1, PDK3, BICDL1, GTF2F2, LENG8-AS1, CENPBD1P,
FAAP100, TMEM59, AL772337.2, BET1L, NAPEPLD, CYB561A3, COPS4, GPHN, SPSB4, CELSR3, PGM5P2, TJP2, ITGB1, AC018730.1, TNFSF12, WDR76, ARHGAP21, ERLIN1, FAM241B, SIAH2, MT-TN, AMD1, ZRANB3, TLR1, ACTR3C,
GUSBP11, SLC22A5, ADO, ENSG00000228141, ENSG00000268870, AC243585.2, IL6, ZNF383, PCK2, SLC16A10, SAMTOR, AC096920.1, CHRM3, AC020658.5, MZB1, SFXN2, ENSG00000258655, ATXN1L, TRIM62, NT5DC3, KLRK1-AS1, ZNF200, PRMT6, SYPL1, UQCC6,
ACTR8, RETREG1-AS1, EMD, MTHFSD, ENSG00000249249, LOC107985688, CDC50A, RAD9B, ENSG00000256028, LINC02321, DARS1, PPP1R7, YPEL5, ZNF585B, TKT, TMEM268, PAPOLA, DANT2, MTRFR, DMAP1, LINC01564, TAC1, ENSG00000263620, ZNF143, LINC00847,
DISP3, LOC124907890, ZNF318, CAMK2B, PPP1R3F, NRDE2, SOX9-AS1, STXBP5-AS1, ANKUB1, RNU6-1011P, BEND3, PIGQ, SOCS5, MIR193B, SRPRB, ACOT8, RNF144B, DLD, TEP1, PCDH10, TOP1MT, HTT-AS, ENSG00000277922, ENSG00000260479, SMG8,
MIR558, ENSG00000248092, CNRIP1, ENSG00000283440, PPEF1, MRPL19, RN7SL774P, PHF10, ENSG00000235361, ENSG00000236643, CELF6, RAB37, RNF128, YPEL2, NEIL3, CCDC159, PPP2R5E, PSMB2, TIPIN, APOBEC3C, BAG6, SLC4A7, GPR108, DNAJC25-GNG10, PTTG1IP,
PIGX, 5S_rRNA, ENSG00000280607, ZNF710, ASF1A, CD68, TBCB, STRIP2, ATP2A2, C2orf68, ZNF331, DIP2A, FUS, SRSF1, TMX2-CTNND1, SPG11, MIR320A, GRB2, SF3A3, FBXO45, AC004771.3, ENO1, LCN12, AC005229.4, HLA-C,
PPM1D, PALD1, MIR1538, ENSG00000213297, ENSG00000280233, CRELD1, ZNF343, SRC, RASSF3-AS1, CUL1, DPP10, TJAP1, CBX6, MIR548AU, ENSG00000228242, TSPYL4, AP001893.3, ELOVL1, SLC16A7, TRAJ57, CHUK, MTG2, ENSG00000272822, HMGA1, VAT1,
ZNF557, HOXC13, KANK2, INO80B-WBP1, TAF7, RPL7, TUBGCP5, THBS4, CCN2, HCG9, MBNL1, NHLRC3, UBN1, ZNF207, MIR5700, PLA2G10P1, FGD6, ZNRF3-AS1, SEMA6A-AS2, INVS, ENSG00000184414, POM121C, GATA6, ATP5F1D, ZNF441,
TAMALIN, ENSG00000250600, OPRK1, PMF1, CCNB1, ZNF460, VTA1, F11R, ENSG00000272081, CTNND1, MIR1273C, PITX2, NEURL3, ADAMTS17, TATDN3, B4GALT4, PSD2, LINC02076, LHX2, NUFIP2, PPP2R3C, NUDCD3, PIKFYVE, TNRC6B, ANP32A,
NMRAL1, ADCK1, SYT9-AS1, ZNF428, PRRG2, RRAGC, PRR4, BAIAP2, RPL27, SHBG, CIDEB, SNX22, KDM6A, HMGCL, SMAD3-AS1, IGLV3-16, OVOS2P, ENSG00000229582, SH3BGR, LOC124901355, ENSG00000234789, AC246787.2, DLL1, MFF, GRINA,
ENSG00000255552, LINC02090, RANBP9, HNRNPA1P49, AP006621.4, RNFT1-DT, SMAP1, AMH, DCHS2, RCL1, ENSG00000258675, ABITRAM, DDIT4, HIVEP1, ENSG00000204791, MBD4, C11orf96, GTF3C1, LCA5L, ABHD14A-ACY1, NFIB, NBEA, LMBR1, TBC1D30, LOC100506869,
RCSD1, UBXN4, ABT1, TRMT1L, SDCCAG8, AC092807.2, ABTB2, AC005008.2, TMEM9, TUBA1B, SNRNP40, PRKAB1-AS1, OLIG2, ZNF85, SLC12A5-AS1, AC073657.1, ENSG00000229259, SLFN5, AQP4-AS1, CD99L2, RPPH1, CHCHD7, CNR1, RASL10B, ENSG00000151067,
LPAR2, AKT2, SPG21, SCG5, ENSG00000261348, ZNF438, NBPF11, THAP8, PLCH1, ENSG00000267360, SLC12A9-AS1, AL049780.2, HSPA9, ZNF33A, ZSCAN16-AS1, PRPSAP1, AL121761.1, AK8, BBX, POU2F1, ZNF714, ENSG00000239941, ENSG00000256248, AL645608.2, MED20,
WDFY3, MIR550B1, NDUFB2, AC112236.2, IFNGR2, GRIN2A, SP4, NUP205, RAB3A, ZAR1, COX7A2L, IL17RD, MCMBP, ENSG00000237008, ENSG00000214439, TRBJ2-6, DMWD, LINC03224, C15orf40, GXYLT1, ACP5, AARS2, APBB1IP, RPL26, ENSG00000156273,
CCNO-DT, CNTRL, EOLA2-DT, KIF5A, SOAT1, AC104472.1, SMPDL3A, MPRIP, SETD3, AC098934.4, HERC3, ANKRD36BP2, ITK, GYG2, NRROS, PSMD4, TFEB, ITGAX, STK11, GPSM1, THTPA, CCDC148, ENSG00000262099, MACROD1, FO704657.1,
ZNF587B, ENSG00000248121, AC087623.2, ARHGAP5, ZIC5, HGSNAT, STX2, ENSG00000234775, JADE2, GJA3, TXNDC15, ENSG00000274798, G3BP2, SAP30L, MAP3K9-DT, DHRS7, PCDH10-DT, DAB1, BIRC3, RDX, CYP27C1, TIMM22, ENSG00000269533, FADS3, GALNT1,
ATG10, SERHL, ENSG00000249669, COX6B2, SEC23IP, ACP1, NPDC1, H4C1, ENSG00000251298, ENSG00000267001, POLR2J4, NCKAP5-AS2, PTGS1, ADA, COLGALT2, VPS13B, GAS6, AL606970.1, FLJ20712, UTP4, RAB3D, UPF2, OGDH, ZNF628, RBBP5,
PXN-AS1, ADSL, NDUFB7, FRS2, ANP32B, TMBIM6, GATAD2A, ENSG00000260342, FENDRR, ENSG00000229052, ENSG00000251680, IRF3, SH3YL1, ENSG00000259621, EPN1, RELT, SSTR5-AS1, PMF1-BGLAP, HTATIP2, EXOC7, ARRDC1, RBM14, SRSF8, NEPRO-AS1, LAMA5,
TUBA1C, TSC1, AC011509.1, CTNNAL1, DNAJB4, RAB30-DT, OSGEPL1, TCF7L1, GABARAPL2, NXF4, MIR6762, ULK3, AQP11, SCRN3, PITPNM1, RNU5E-6P, SYNGR3, ENSG00000277460, ALKBH2, SACK1G, HIF1A-AS3, ENSG00000280571, SIX6, MYLK, AL354824.1,
MYG1, BCRP2, GMFB, AP005329.3, AKIRIN2, EXOC3, MYOM1, AC073283.2, GSK3B, SPATA6, ATP8B3, PCGF5, ENSG00000273004, ENSG00000264148, AC134043.2, GGCTP1, CHEK2, NTAQ1, S100A11, USP39, ENSG00000270136, IGHD1-20, OSTM1, ARMC7, VAPA,
TBC1D8-AS1, IQCN, POGK, ENSG00000233203, GPSM2, DIMT1, ENSG00000196096, EXTL3, CIPC, GALNT9, RASL10A, EN2, RBM15, POLG2, LOC124903852, ECI1, ENSG00000228293, NID2, CDC26, ZNF792, HLF, CCAR2, AC005837.4, AC087749.2, AC023347.1,
MLLT6, IFIT1, ZNF527, MTCL1, PALS1, BRI3, RNA5SP21, ADCY3, LGR4, RPL10, AL021578.1, ENSG00000225039, RNPC3-DT, CCDC38, CEBPA, ZC3H14, OPLAH, KIF6, CCNC, OR7E14P, ENSG00000240513, ENSG00000213212, MKS1, SDC1, ACAA1,
ISL2, DLG1, DGKA, BATF3, LINC01607, ZNF609, CLIP1, RPL26L1, MT-TL2, ABRACL, AL352984.1, IFNAR1, CCNT1, ENTPD6, TEFM, ZFAND5, NSG2, MOB4, HOMEZ, CD63-AS1, ERCC6L2, SLIT1, ADPGK, ENSG00000274934, WHAMM,
ENSG00000280369, TMTC3, TRIM14, DGKD, TMEM131, TRAJ5, MPPED2, ENSG00000271727, FRZB, GTF3C4, ENSG00000280217, AL596094.1, CUL4B, LOC729732, GAS2, AC004156.1, CSNK1D, NDUFV3, HOXD1, AP1B1, CCDC77, H2AZ2-DT, RNF126, CLIC1, VPS35L,
IL20RB, PTEN, BRD3, TAF13, ENSG00000230400, ZDHHC8, GABBR1, ENSG00000141979, ENSG00000247570, INTS6L-AS1, BAZ1A, ENSG00000261242, TMEM167B-DT, ZNF449, CBR4, ENSG00000206417, SOBP, MSH3, EPB41L3, IL6ST-DT, HAS3, FPGT-TNNI3K, TJP1, PPT1, LRRC37A6P,
ARFGEF1-DT, RBBP7, ZNF680, TBXT, ING5, LONP1, TBC1D2, ENSG00000280129, POU6F1, SLC12A2-DT, ENTREP2, ETFBKMT, DGAT1, VPS51, UHRF2, ENSG00000244513, C16orf54, TDRP, PLEKHA8, PANK1-AS1, SLC9A7P1, SHLD2, TNFRSF10C, C1orf21, PSENEN,
TSPOAP1-AS1, AC010327.5, ZNF486, JUND, RANGAP1, GOLGA4-AS1, LINC01902, TCTN1, ENSG00000256350, B9D1, LRP6, LAMTOR5-AS1, CHRNB4, ABCB10, RN7SL761P, F12, ARAP1, LINC02348, TULP4, LYPLA1, QDPR, S1PR1, ENSG00000257221, PECR, EHD4-AS1,
SUN2, SNTG2, GEMIN7, SLC1A3, ABCD2, CLDN12, HADHB, ACAP2, EIF2AK3-DT, UBA1, RPL23, UFD1, LINC00472, NDUFA6-DT, DHX57, IGFLR1, RMDN1, ENSG00000230910, CRTC3, ACTN3, TAMM41, SLC38A10, WRAP53, ADAMTSL1, COPRS,
ENSG00000270607, USP18, DLK2, SMO, AC005972.1, ENSG00000260235, PTP4A1, ENSG00000253552, SELL, MIR3150BHG, RN7SL318P, HLA-H, INTS5, SLC25A51, ATP10D, ANKRD16, RASSF1-AS1, AIFM1, TLE1, S100A13, ZKSCAN2-DT, RPN2, DPH7, TBC1D1, ABI2,
CCDC88C, PHOSPHO2, TAF12, SUCLG1, EIF3F, CFL2, ENSG00000255507, IDNK, ENSG00000258457, NFE2, PDSS2, KIF20B, LOC105374971, BUD23, LDLRAD4, CEP104, AK6, AC012485.1, AVPR1A, AC034195.1, ENSG00000235790, TRPC4, EDC3, SEPTIN10, ARMC10,
SIK2, SPIRE1, ZFYVE1, TCEANC2, LINC01623, ENSG00000277129, ENSG00000273537, IRF9, NRAV, ISL1, PA2G4, WDR55, ZCRB1, NSFL1C, CMTR2, MFN2, EVA1A, POLM, MED4, MRPL20-AS1, SNX33, CORO1C, IER3, TMEM242, FAM184A,
ENSG00000259319, MYO1G, UCHL5, ENSG00000250629, TUBG2, ENSG00000177337, ACOXL, AC010761.2, TNC, UBXN2B, PTGES3, ENTPD1-AS1, BHLHE41, HHAT, H3C10, CDCA7, AFG1L, VSTM2B-DT, SCG3, FUCA2, MECOM, MAP6, MET, CDC42EP2, SEPTIN1,
WDR91, TRABD2B, SLC17A9, MTRR, LOC100420642, PTCD2, TNPO1, MFNG, ANKRD54, CRYBB2P1, BTF3, LOC101927687, VDR, IL10RB, PARAIL, LRR1, USP1, RBM38, AC072039.2, CBX5, DSC3, MT-TM, MED21, CSTB, ZFAND6,
AC074044.1, CDK6-AS1, MIR193BHG, TOR4A, AL390294.1, LGALS1, TMEM178B, SLC16A9, ACTMAP, RNF208, MYH9-DT, SLC2A8, H2BC10, ENSG00000140650, SH3BGRL, SULF1, PTGES3L-AARSD1, ENSG00000264834, DRAM1, ZNF750, FASTKD3, STRN, HNRNPA0, AC253536.6, TOMM34,
TBX21, ABCA2, NOP16, UBXN7, ZNF827, SLC1A3-AS1, TMEM8B, ZHX2, TERF2, AL049629.1, RUNX1T1, PHGR1, FGFBP3, SNX3, GATA2, ENSG00000234174, THAP9, HSPE1, DUSP1, COQ10B, ENSG00000226944, NRSN2, EPHA4, EGR2, ENSG00000260927,
SMIM13, TP53RK, SLC2A13, UBL7-DT, DHX30, VTRNA1-1, FZD5, PLCB4, RBM27-POU4F3, ICAM4, MVD, ENSG00000254929, ENSG00000261487, MVP, RASSF8-AS1, MAP4K3-DT, DTX4, DUSP15, TOR3A, GGH, IFT172, ENSG00000251537, U2AF2, CUEDC2, NLN,
CEPT1, PITPNB, MTMR2, RASSF6, DPYSL5, U2AF1L4, COMMD1, RNF145, IFIH1, ABHD2, ALG1, LINC01788, DEPP1, ANKRD50, ENSG00000229388, ENSG00000250344, AHI1, HS6ST1, AP003472.2, RNF123, SNORA26, VWA8, DYNC2LI1, TRMT2A, SEC22C,
AC022113.1, WNT10A, NKD1, PHC3, EXOSC6, HMGXB4, MIR298, SEMA3B, LMO3, RGMB-AS1, HCST, STUB1, ZNF689, ENSG00000163156, ENSG00000196605, ANKRD6, EPAS1, TANK, CST7, PSME3IP1, CCPG1, MT-TF, CADM1, AL591845.1, ENSG00000258623,
NSDHL, CHD1L, MIR99AHG, ZNF165, DEPDC4, CCNG2, USP2-AS1, VEPH1, SEC62, PDXDC1, ACACA, ENSG00000258465, COPS7B, CHCT1, PPIB, LOC101926907, MST1, SPART-AS1, WDR81, ENSG00000266086, C11orf68, LINC01849, SYNGR1, ENSG00000227959, MAP4K2,
COQ10A, AC111170.2, C1QTNF1, C11orf71, AL356299.2, PSD2-AS1, C4orf33, HOTAIRM1, TRAF3IP2-AS1, NME7, EFNA3, LRMDA, APOBEC3F, UACA, HDAC2, UBXN10, COL10A1, AL138831.1, C6orf118, HCP5, AC022098.2, ESR2, MRPS31, DLL4, EGR3,
PPP2R1B, GRID1, A2M-AS1, UBE2L5, PRSS16, ENSG00000268784, RPL17P2, CDK2AP2, CMKLR2, HAPLN2, ENSG00000259788, FYB2, ENSG00000273998, SNRPB, HOXA10-AS, TRMT44, ADGRG1, LZIC, TIMMDC1, ENSG00000256717, ENSG00000273961, KLRK1, MIR22HG, CYP26B1, TRADD,
HPS1, ZNF66, CNBP, CYB5R1, CD96, CLCN5, CTPS1, ITPKA, LINC01876, TMEM43, RUNX3, INPP4B, KPNB1-DT, RAD52, EFCAB5, RNU6-719P, ENSG00000230955, AC138393.3, SLC60A2-DT, CASC3, UBR2, INCA1, NDUFAF4, TMEM123, NDRG1,
GIN1, ARL15, TENT5B, ADGRV1, ADORA1, OR10Z1, KAT6A, ANKRD34A, SSR2, SRP14, FAM218A, VPS53, TERC, TTC34, GDI2, ENSG00000224441, RNU6-951P, KCTD9, PRKRA, LAMP3, HGF, ADRA1A, RNF114, CHLSN, BACH2,
CPNE8, LY86-AS1, CMPK1, SLC25A44, SS18, ENSG00000213561, RNF4, HNRNPM, FJX1, DCLRE1A, SNRPD1, AC040914.1, ZNF747, GTF2H5, CSAD, MYO1E, EEF1G, KIAA0232, P4HTM, IGKC, MIR4493, KIF21A, PAK2, ENSG00000274775, DYNC2I2,
IRX5, AZIN2, ABHD16A, RPL7A, HMGN1P6, ERI2, ENSG00000276685, CA5BP1, VEZT, PIK3CA, AC022182.1, RPSAP13, ENSG00000105793, GLT8D1, ENSG00000229291, TIMM17B, WHRN, NUDT19, MIR8068, ENSG00000168852, IMMP2L, MYO5A, CENPH, DNAJB14, CDC25B,
ATAD3B, FAM149B1, PARG, KLHL20, GLI3, PELI1, STRADA, NMNAT1, ZNF236, TBL1XR1, ENSG00000125695, KANSL1, ATG101, YBX3, AP001178.1, SNCG, PDCL3, RTBDN-AS1, AFMID, ANKRD44, PALB2, KIF20A, ENSG00000257327, VLDLR-AS1, CFAP276,
CCM2, LINC02366, ZNF501, NR4A3, MAOA, UNC13B, ENSG00000272410, IFI27L2, H2AC25, ARID3B, MIR7155, ENSG00000271991, ABCB6, ZNF442, RETSAT, PTPN14, ARAP2-AS1, HCG18, RASGRP2, MMRN2, NUP85, LINGO1, ADAM22, ENSG00000237990, SAXO3,
HOMER1, SLC25A36, COA6, CXCR4, HMGN4, TRIM46, KDM4C, HSPA4L, AP002770.1, TTC39C, PPFIA2, SESN1, MRPL9, ADGRB3, CCND1, ZBTB6, AP000350.5, CTSD, ALG1L2, COX11, ENSG00000266824, RPRD1B, ENSG00000186301, ATG2B, LOC105377134,
LINC01780, OSGEP, LRRC1, TIAL1, DOCK11, TEAD1, XPO4, NFE2L1-DT, SOS2, MGME1, BMP2K, AQR, KCTD19, FGF8, UBE2D3, SRRM1, BCDIN3D, KDSR-DT, CNTN1, MVB12A, TTC31, SPATA1, ENSG00000260828, ENSG00000227946, HHIP,
ACAT1, CDK8, MIER3, NRIP1, C5AR1, GNL3L, CEP15, LINC00667, IBA57-DT, AAGAB, CYP2R1, SHC1, WWC2-AS2, CDIPT, SEC24B-AS1, ZNF56P, VLDLR, MT-ND4, HLA-B, SLC38A5, LRP8, CLTA, F2RL1, ENSG00000004866, ENSG00000213204,
KATNIP, ARID1A, IL15, ANO3, RGMB, CDCA8, EGLN1, HDDC2, TNFRSF17, ENSG00000273571, NEAT1, CFAP161, RIPK2, ENSG00000261332, ENSG00000268804, ENSG00000272931, MAP3K12, SNX6, INKA2-AS1, AC008875.1, RRM2B, TECR, SCYL2P1, CHRNE, LRRN2,
STK32B, ZNF565, STEAP2-AS1, PRECSIT, RAP2A, CDNF, AC074032.1, ZMIZ1-AS1, AL023806.1, ETV3, MICU3, HP1BP3, FBXO27, LRP1, NNT, AL358933.1, PRRC2B, STAM2, RASEF, PLSCR1, ZNF706, AC010175.1, PPP1R16A, AHDC1, ENSG00000271220,
SLC25A42, NOX1, MBOAT7, NDFIP2-AS1, SLC9A1, HNF1B, LZTS3, NEXMIF, CD200, FBXO34-AS1, RDH13, SERPINB6, EIF1AD, PCMT1, FAF2, RPS27AP9, HOXD13, PITX1, PDLIM2, MTCO2P12, TIAM2, SNORA8, RPS5P5, PIGB, CUTC,
UBE2F-SCLY, TOP1, PLEKHG1, ENSG00000278964, CYREN, COX17, C18orf32, COL12A1, AC091182.2, DUT-AS1, ENSG00000223745, ALG5, ZNF821, ENSG00000255439, ZNF519, ATP7A, GMEB1, IDS, ENSG00000259171, H2BC9, LINC01145, ENSG00000266933, XKRX, NUDT6, SLC38A1,
CDCA3, ADAMTS16, CCDC137, CCDC34, MPZL2, SNX30-DT, CCR10, REXO2, TSPAN2, CERT1, METTL21A, ENSG00000273154, CCDC171, CRK, SLC25A23, IL11, CCNQ, SLC37A1, RAB2A, FARP2, PKNOX2, CRIPT, MIR4710, LRRTM2, ABCB9,
TARS1, SEC31B, ENSG00000148362, ALDH7A1, PPIG, METTL17, ENSG00000225979, MAP3K1, SMIM29, CSRP2, AC100763.1, CTIF, ENSG00000260352, AC003991.1, INTS4, LAMTOR2, PEX39, GALNT11, LRRC75A, AC007686.3, MED22, FAM219A, FBXO32, BARX1-DT, NAPG,
LOC124903931, AHI1-DT, XPNPEP1, PDXP, LYPD1, ENSG00000270177, HEATR5B, MAF1, PRDM4, ATP6V1B2, ZFP3-DT, TRIM31-AS1, LGALS8, ARB2A, SNRNP70, DDA1, ENSG00000283355, UCHL1, CPEB3, ZFAT, SLC35G2, ZNF76, AC118553.1, PGP, DCAF11,
TEX46, MSI1, NXPE3, POFUT4, GGCT, MCM3AP, AL021707.3, CFAP99, USP6NL-AS1, CDKN2A, DICER1-AS1, RAB9B, PTPN21, SFR1, TPRKB, HIRIP3, ARL10, AC104982.2, PHF3, FAM30A, LINC01126, LMAN2, ZNF687, BCKDK, SFI1,
DYNLT3, MOSMO, HLCS, HNRNPL, ENSG00000236200, NAA25, AUTS2, PARP1, ASH2L, RASA4, RGS20, SNAP25, ESAM, RAB1A, DLGAP4-AS1, RPL32P23, BCR, SAT1, CEBPB, AL359764.1, RNF139-DT, ENSG00000277602, BCAT1, ENOSF1, ENSG00000233937,
ZNF24, AHR, RIMS2, AC003102.1, LRRC36, SCARNA2, TNF, PXDC1, AGPAT5, ICA1L, MAP3K3, KPNA2, PAGR1, TP53INP2, AC135048.3, BCS1L, ATG4C, PPAN-P2RY11, ENSG00000271855, SPAG1, APAF1, FBXO4, CHRNA3, NR3C1, ENSG00000243766,
ENSG00000272969, ENSG00000176700, SQOR, RIOK1, MIR6089, NSMF, AGBL5-AS1, ENSG00000280187, CDC45, ZNF260, S100P, RABGGTA, KBTBD4, ELOA-AS1, ZEB1, SNAPC5, LOC101928924, ENSG00000133961, STK33, PEAK3, TACC2, AK3, SRRM2, AL050403.2, PCLAF,
RFC2, LACTB2, CTSS, SLC25A32, TMTC4, TTYH2, NRARP, HIF1AP1, PRODH2, FAM181B, WARS2, IRF5, HPS3, MOCS2-DT, PCED1A, PTGER4, LINC02200, EPS8L1, ENSG00000283179, SNORD6, ULK4, TMED9, ODC1, FZD1, SLC22A4,
DCUN1D2, LDB3, PLAGL1, HCG11, Metazoa_SRP, MIR3939, ABCG4, SEH1L, HTR5A, PDE7A, TRCR1, REV1, NINJ2, ENSG00000259217, POU2F2, RGS14, TYMS, MIR6853, KCNMB4, AL020997.2, PLA2G12A, LONRF2, SYT6, CDIP1, MGAT5,
PPFIA1, UBQLN1, SNX11, CEP120, RORA-AS1, ABR, WDHD1, ENSG00000245910, IFNLR1, PUS10, GATA3, MAPK1, STAMBPL1, TUBB2B, RN7SL342P, PKD1, SP1, THAP6, MCF2L, ITPRIPL2, RNU5B-1, GRAMD1A, ENSG00000223799, MDFIC, DLG3-AS1,
C12orf57, ZNF800, NR1D2, HLTF-AS1, ENSG00000275613, LYPD3, ZBTB11, ZNF254, LINC01140, PIGZ, RNU2-17P, C22orf39, GRHL2, SYCE1L, USP38, MCHR1, TMEM209, PHF14, ENSG00000271099, ZNF225, MSI2, MYB, ARV1, FAM133B, INSIG2,
RAMAC, AMN1-AS1, LOC101929566, CYP2B6, RNA5SP283, TMEM231, PRKCI, MIR4648, CPED1, TRPC3, ENSG00000269179, MMP24OS, RPAIN, NEK5, ENSG00000267147, PSAT1, PBDC1, WT1-AS, ARHGEF40, AHNAK, SNTA1, TEN1-CDK3, NOSIP, MIF4GD-DT, CNOT6L,
KCNJ5, ENSG00000231072, WDR24, ENSG00000225413, USP42, KLF3, HOXC4, ZSWIM2, YBEY, PPP2R2D, LSM10, ENSG00000232504, AC245884.10, MIR548D1, ENSG00000267280, INTS6, ENSG00000269590, ZFP36L1, ZNF771, ENSG00000261029, SEC22B, ZNF671, GZF1, LIX1L, AFF1,
JPX, SLC50A1, TRIM37, AIMP2, KAZN, VWA8-AS1, GRK2, AL121985.1, GPRC5B, WLS, CETN2, TASOR2, FTO, TMEM116, AC245014.1, ENSG00000273269, ANXA2, ENSG00000249738, ZNF33B, ENSG00000122043, BBS10, FZD4, YAF2, DROSHA, NCOR2,
ARPIN, UPF3B, CERCAM, RNF207, MIPEP, BMS1P4-AGAP5, IPO11, LPP, ENSG00000263020, GLDC, PCDH8, LINC02944, WEE2-AS1, PWWP3A, PLEKHM1, ANO7, ELANE, CCNA2, ZNF321P, PPP2R2A, NPIPB2, FKBP7, ATF2, COMMD5, AL355075.3,
LINC00629, TUBB6, ENSG00000188002, ZNF160, ENSG00000280734, MARVELD1, BLVRA, GFI1B, AIF1, H1-0, WNT8A, OSBPL5, FAM53A, BRD8, ENSG00000279708, ZNF777, ENSG00000236677, CREBRF, RNU7-200P, ADCK2, ME2, FAM167A, MTTP, CMAHP, CDC14B,
MAP3K14, ASPHD1, DIPK1A, MAP1LC3B, SLC43A2, BIRC6, RBM42, NEO1, CCDC102A, DUSP10, SNTG2-AS1, CDKAL1, RPRML, BOLA3-DT, IMPDH1, COX5B, C3orf62, ENSG00000234350, HLA-DQB1, ENSG00000240429, ENSG00000258012, PSME1, KCTD2, ENSG00000231916, AC011468.5,
AKR1A1, CCDC112, SLC9A6, AC092171.4, PTP4A2, AC005520.5, MARCHF9, AC104506.1, PTPRG-AS1, NELFA, CCDC47, MSH2, FOSL2, CPEB2, PTPN9, TRIM8, KCNIP1, HDGFL2, AMN1, FMNL3, RNU6-135P, NRL, ENSG00000275646, GRM2, SAG,
MOSPD2, AC136475.5, PFKFB3, ITM2A, H2BC5, FCMR, SLC35F1, HMGB3P22, HLA-DPA1, ZNF219, TNNT1, NSD3, ZBTB18, TBC1D19, ZNF721, ENSG00000228015, DNAJB1, ENSG00000225205, HOXB7, SUV39H1, ROMO1, GAS7, SNUPN, CALM3, IL6R-AS1,
EPCIP-AS1, TMEM160, ENSG00000248278, EEFSEC, ENSG00000242136, PVALB, PIN1, ATXN1, CASP8AP2, WDR87, WDR1, PIERCE2, CTXND1, SNX1, SAP130, CCDC51, HBZ, LRRC43, RNF34, MOB1B, PSMA4, GSK3B-DT, PPCDC, HEMK2, HDHD5,
CERS6, AC135050.5, MIPOL1, CASTOR3P, UBL5, PCMTD1, ANXA11, PLEKHG4, NOS3, S100B, DENND4B, CAMK4, LINC00863, SLC39A8, GEM, RABL6, ACHE, FAM185A, BCL2L2, ZNF250, SH3BP1, UBP1, ENSG00000255663, ACSL1, ENSG00000272562,
ENSG00000246323, COQ8A, SORBS2, LUC7L3, CHN2, INSM1, RNVU1-23, SOCS1, INTS8, MIR615, COX14, SLC48A1, ALYREF, ENSG00000267858, C17orf58, TRMT112, LRRC20, NR2F2, EEF1AKMT2, NDRG4, LACTB, TVP23C-CDRT4, ENSG00000260282, SNHG3, NBAS,
TAF10, RHOT1, CDK18, UXT, RBM12, KCND2, AC073869.5, BPHL, AP1S2, NDUFA6, MYO1D, IPO8, MCAM, NFIA, SNORA73A, PSORS1C1, IQGAP3, TLDC2, PUM2, PSTK, PLEKHH2, ID2-AS1, RPUSD1, AL355075.4, ENSG00000234663,
BEX4, IFT122, DISC1, FZR1, TNFRSF18, STAM-DT, SEMA4B, ZNF599, GRK4, TCN2, WDR48, PRKG2, P2RX5-TAX1BP3, ENSG00000267532, ROR2, DZIP1, MIR4638, RAB26, ENSG00000266227, SLC39A14, CARMIL1, RPS27A, COQ8B, AL132801.1, ANKRD31,
PIEZO1, SNTB2, NIPAL3, ATP1A1, SH3RF1, SLC23A2, SYT7, NUP98, PRKACB, RPL5, FAS, ST6GALNAC6, TRIM4, BLTP2, TBK1, EMC10, ENSG00000283332, ENSG00000170919, SLC25A18, STEAP2, MTCH2, RAB33B-AS1, FAM111A, CDKL1, AIF1L,
HDAC3, ACTR2, SNORD37, PHF21A, MED17, PCDHAC2, CNTNAP1, ENSG00000257379, APPBP2, RPL4, SRP72P2, ENSG00000257839, ENSG00000271109, ENSG00000235237, RFX5, SPIN2B, TBC1D5, DMC1, CTB-30L5.1, MAP3K2, ZBTB17, AC008897.2, COPZ1, PVALEF, AC243547.2,
CLIC4, AC092143.2, ZNRF2, LOC122526780, COASY, PELO-AS1, ADGRG7, MON1A, DBP, SMAD7, PGAP3, ZNF768, RBMS3, LINC01332, ADARB2, CD101-AS1, RN7SL399P, ENSG00000119812, INSR, TVP23B, ZCCHC17, ENSG00000231441, MED14, VWA5B1, MASCRNA,
AC015819.2, TIMM23B, RUVBL2, STEAP1B-AS1, DYNC2H1, NPY1R, ADGRA3, LYPD6, ANXA4, BCAT2, MAFK, LINC00941, STOML1, ATPSCKMT, MERTK, WFDC12, MSMP, SSH2, PCDH9, DPP7, SRP9, RBMX2, AP2S1, AAK1, MAD2L1BP,
KLHL42, USP44, PTPN13, NUTM1, ACOT6, RMND1, RNPS1, ENSG00000259595, KRTCAP2, FMO5, ATL2, LDHC, PSMB1, KCTD20, TAF15, RAB7B, SMARCD2, CLDN3, ABCB4, ELOVL2-AS1, PTAFR, HSD17B7, ENSG00000278144, ENSG00000227036, CHD4,
SLC2A1, GLMN, ELAPOR1, LINC01508, ENSG00000120341, FAM110A, C1RL, NPHP4, ENC1, BMS1P4, AL158152.2, RPRM, AMOTL1, ZSWIM5, SPOCK2, ERICH5, DBI, LOC101927572, KLHDC10, COX5A, LMCD1, TRIP10, BRWD1, DLX6, ATP11C,
CEP57, TOX, CCDC85C, PTENP1-AS, ENSG00000273129, ENPP4, HMGN5, CDC27, INPP5D, ENSG00000229666, ABCA3, MYADM, MIR3667HG, ATF7-NPFF, MCC, PLAT, ZNF860, TOX-DT, SIM1, POLK, SLC2A6, CADPS2, RASGRP4, COA8, MRPL48,
LRRC8C-DT, ZNF451, HRK, CENPQ, LAPTM5, SBNO2, AP000769.2, ENSG00000267561, ENSG00000158169, ENSG00000259498, ST3GAL5, AC100797.1, ENSG00000239969, ENSG00000266865, ERMN, ATP2B1-AS1, FBXL5, DLL3, CASP6, DTX1, PACS1, CC2D1B, DPY30, ACP3, CHST11,
FOXRED1, BIVM, N4BP1, MIR4734, B3GNT2, AP1S3, MAGED2, SENP7, ENSG00000281808, WNT5A, BDNF-AS, UNC13D, BRIX1, EDEM1, AC009163.6, BARX1, WFDC2, GOT1-DT, TSLIG3B, MICB, IRS2, RAB11B-AS1, FHIP2A, VPS13A, ZNF536,
CD38, MID2, PHTF2, UEVLD, MT-TY, NEDD4, ENSG00000279865, DPH1, LOC124902629, ENSG00000224093, NPM2, UCP2, CHN1, N4BP2, UGP2, MARK2, ZNF384, H1-10, RUNDC3B, GALNT5, ENSG00000272556, AC079305.1, ENSG00000275198, STEAP3, CLSTN1,
ATP6V1D, PDGFA, IL40, DNAAF1, TMEM33, SEMA3E, TP53BP1, ENSG00000257725, ANKEF1, PDLIM1, BTN2A1, PPP2CA, ITIH4, MZT2A, NDUFS1, VPS11, LDHA, NR2F1-AS1, LINC01010, AC109322.1, GOLPH3L, PLEKHA7, UBB, LOC124904695, ARHGAP1,
ENSG00000250666, ENSG00000259467, HSPB6, FAM41C, ATP5MFP7, BTBD1, ETFDH, UBE2H, ENSG00000232104, OTUD7A, LOC124904553, ADAM19, CLCF1, PKDCC, MLEC, DAPK3, CDK20, ENSG00000272459, GLUL, RUNDC3A, PLEKHA8P1, KPNA1, AGL, SCAANT1, VPS28,
NTRK1, TPM3P9, SENP8, PLA2G15, EDRF1-DT, SLFN11, ENSG00000218502, ENSG00000280194, ENSG00000227779, KDM6B, MT-ND2, ENSG00000228548, TRPV3, ATG12, SEC23A, KICS2, CDC34, RFC4, OXSR1, ENSG00000240180, ENSG00000228323, TSHZ1, UBA5, EOLA2, DLX1,
LOC124900184, NEFL, FGD3, ZKSCAN7, RAB33B, ENSG00000250602, TRO, RPP40, SUGT1P1, ESRRB, BTF3L4, DYRK3-AS1, ENSG00000237193, MAPK10, SNORA75, COPE, AKT1, PDE7B, ANO6, POLR3D, ACTG1P25, FGF12-AS2, CAPN10, PROCA1, CEP76,
WDCP, ENSG00000281311, HNRNPD, AEN, PKD2L2, CCDC187, GJA1, FYTTD1, CENPS, CD48, CAMKMT, AL157786.1, ENSG00000234961, VPS39, PARP3, ST6GALNAC5, ATP2A3, LINC00466, OR8I1P, NDUFAF3, SMG1P5, ZFHX4, CITED2, CTTNBP2, AC022364.1,
HOXD3, CACNB4, MTND2P28, AL354811.1, KRABD2, ACSL4, LINC01738, PLD3, FAM3A, OCLN, AC012103.1, EEF1AKMT1, ZSWIM6, GRWD1, TRIM11-AS1, CUL2, DNAI3, FOXO1, LSM3, TSPAN32, ZFTRAF1, GRK6, NIFKP5, TMEM65, H2BC26,
CARF, LRSAM1, RN7SL688P, AF213884.3, CYP3A5, TRNP1, GNAS, SNORA17A, MTUS1-DT, ECT2, FOXA3, THAP9-AS1, CAMK2N2, ENSG00000260170, ENSG00000248015, KLHDC9, ENSG00000275630, NUB1, SEMA6A, ETV1, SPCS3-AS1, TRBJ2-3, CASC9, DNAJC9, IL21R,
DPCD, SPTLC2, HNRNPA2B1, MYO5B, CLVS1, HSPA2, LLGL2, MIAT, FAM110C, AC012508.1, PIK3IP1, STAT2, CTSH, COMMD10, DHRS12, AC010761.6, TOE1, KIF21B, PLEKHA1, UPP2, ATG16L2, ODR4, ANP32E, EFNB3, MIR3675,
DYRK4, RND3, ASXL1, DENND2B, DCAF17, PDE2A, HOXB3, RN7SKP175, TTLL9, PGM2, ENSG00000238048, DTYMK, KLHDC4, NPC2, CEP250, SNORD59A, DSG2, PRDM1, PLAAT3, AP001412.1, AC005972.3, ENSG00000278342, PARD6G-AS1, RSU1, BAG4,
USP34-DT, ERCC6, RAB11B, RN7SL234P, RIMS1, LINC00473, ENSG00000258704, EHBP1, UNC79, COL2A1, ENSG00000279273, SKIC3, MFSD8, INTU, PKD2, GLTP, WNT1, KIF3C, PWP1, SRSF7, AC084809.1, ENSG00000255234, ALG1L9P, MARK3, PDP1

Factor: ZNF341 (zinc finger protein 341)
